CTD Gene-Chemical Interactions
Organism: Homo sapiens
Source: Harmonizome
Chemical-gene interactions curated from literature

17 alpha-iodoethynylestradiol: EGF
5,6,7,8-tetrahydrofolic acid: ALDH1L2, ALPI, MTR, SLC19A1, TYMS
  A tetrahydrofolic acid that has formula C19H23N7O6. (Chemical Entities of Biological Interest Ontology, CHEBI_20506)
alpha-hydroxyglutarate: D2HGDH, IDH1
pelargonic acid: ADH5, CD86, IL12B, IL1B, PPARA
Aminosalicylic Acid: NAT1, NAT2
methyl 4-tolylsulfide: FMO1, MB
retinal dimer: ALDH1A1
valproic acid glucuronide: APEH
Anesthetics, Combined: REN
1-(3-(5-(1,2,4-triazol-4-yl)-1H-indol-3-yl)propyl)-4-(2-(3-fluorophenyl)ethyl)piperazine: HTR1B
kappa-casein glycomacropeptide: NOS2
hexacyanoferrate III: HMOX1
Calcium, Dietary: FGF23, HSD11B1, PTGS2, S100G, TRPM7
3,7-dimethyl-1-propargylxanthine: ADORA1, FOS
Mineral Fibers: IL1A, TNF
hydratropic aldehyde: GSTA1, GSTM1, GSTP1
gamma-glutamylcysteine: GCLC
4-methyl-N1-(3-phenylpropyl)benzene-1,2-diamine: MMP2, MMP9, RELA
2,3-dihydroxybenzoic acid: MMP2, PRDX3
  A dihydroxybenzoic acid that is benzoic acid substituted by hydroxy groups at positions 2 and 3. It occurs naturally in Phyllanthus acidus and in the aquatic fern Salvinia molesta. (Chemical Entities of Biological Interest Ontology, CHEBI_18026)
6-iodouridine 5'-monophosphate: ODC1
alpha,beta-methyleneadenosine 5'-triphosphate: P2RX1, P2RX2, P2RX3
N-acetyl-S-(alpha-methyl-4-(2-methylpropyl)benzeneacetyl)cysteine 4-(nitrooxy)butyl ester: CASP3, NGFR
Naphthalimides: CASP3, TEP1, TERT, XIAP
prostaglandin E3: IL1B, PTGS2
  A prostaglandins E that has formula C20H30O5. (Chemical Entities of Biological Interest Ontology, CHEBI_28031)
glyoxylic acid: G6PD, SPP1
  A 2-oxo monocarboxylic acid that is acetic acid bearing an oxo group at the alpha carbon atom. (Chemical Entities of Biological Interest Ontology, CHEBI_16891)
N-ethylmaleimide-S-glutathione: ABCC6
  A peptide that has formula C16H22N4O8S. (Chemical Entities of Biological Interest Ontology, CHEBI_7270)
1,7-dimethyluric acid: CYP2A6
  An oxopurine that is 7,9-dihydro-1H-purine-2,6,8(3H)-trione substituted by methyl groups at N-1 and N-7. It is a metabolite of caffeine and is often found in human urine samples. (Chemical Entities of Biological Interest Ontology, CHEBI_68449)
S-tetradecanoyl-coenzyme A: DBI, GSTA1, PPARA
1-(2-methoxy-phenyl)-4-(4-(4-(6-imidazol(2,1-b) thiazolyl)-phenoxy)-butyl-4-(14)C)-piperazine dimethane: FOS
(3-(4-(bis(2-chloroethyl)amino)phenyl)-3-propyl)carbamic acid 2-(6-(17-hydroxy-13-methyl-3-oxo-2,3,6,7,8,11,12,13,14,15,16,17-dodecahydro-1H-cyclopenta(a)phenanthren-11-yl)hexylamino)ethyl ester: AR, CDKN1A, CDKN1B, PARP1, PGR, SKP2
